regulation of gluconeogenesis
Canis lupus familiaris, Gene Ontology annotations

Any process that modulates the frequency, rate or extent of gluconeogenesis, the formation of glucose from noncarbohydrate precursors, such as pyruvate, amino acids and glycerol.

Identifier: GO:0006111
Parent terms: is a regulation of glucose metabolic process; is a regulation of carbohydrate biosynthetic process
Regulates: regulates gluconeogenesis
Child terms with annotated genes: negative regulation of gluconeogenesis (11); positive regulation of gluconeogenesis (10)
Aspect: biological process
Evidence codes: IBA biological aspect of ancestor; IEA electronic annotation

Genes annotated directly (1):
- TCF7L2 (transcription factor 7 like 2): involved in, IBA

Genes annotated directly: involved in, IEA (6):
OGT, GNMT, PDK2, CRY1, DGKQ, ACADM

Further genes annotated to more specific terms (19):
- C1QTNF12 (C1q and TNF related 12)
- C1QTNF3 (C1q and TNF related 3)
- CTDSPL2 (CTD small phosphatase like 2)
- DDB1 (damage specific DNA binding protein 1)
- EP300 (E1A binding protein p300)
- ERFE (erythroferrone)
- FOXO1 (forkhead box O1)
- GCG (glucagon)
- GID4 (GID complex subunit 4 homolog)
- KAT2A (lysine acetyltransferase 2A)
- MTCL2 (microtubule crosslinking factor 2)
- NNMT (nicotinamide N-methyltransferase)
- PGP (phosphoglycolate phosphatase)
- PRKACA (protein kinase cAMP-activated catalytic subunit alpha)
- PRKAG1 (protein kinase AMP-activated non-catalytic subunit gamma 1)
- PRKAG2 (protein kinase AMP-activated non-catalytic subunit gamma 2)
- PRKAG3 (protein kinase AMP-activated non-catalytic subunit gamma 3)
- SIK1 (salt inducible kinase 1)
- SIRT6 (sirtuin 6)
